microRNA set: atrial septum morphogenesis (GO:0060413)
Species: Rattus norvegicus
Database: miEAA, GO Annotations indirect mature

microRNAs (5):
- rno-miR-31a-5p
- rno-miR-1-3p
- rno-miR-494-3p
- rno-miR-99a-5p
- rno-miR-200a-3p
